myoblast proliferation
Bos taurus, Gene Ontology annotations

The multiplication or reproduction of myoblasts, resulting in the expansion of a myoblast cell population. A myoblast is a mononucleate cell type that, by fusion with other myoblasts, gives rise to the myotubes that eventually develop into skeletal muscle fibers.

Identifier: GO:0051450
Parent terms: is a cell population proliferation
Aspect: biological process
Evidence codes: IEA electronic annotation

Genes annotated directly (1):
- IGF1 (insulin like growth factor 1): involved in, IEA
